# iron

Organism: Homo sapiens
Source: Harmonizome dataset GAD Gene-Disease Associations
Set type: disease
Association: gene-disease associations curated from genetic association studies
Measurement: genetic association by data aggregation from genome-wide association and other genetic association studies

Genes (148):
- ABCA13 (ATP binding cassette subfamily A member 13)
- ADGB (androglobin)
- AGPAT4 (1-acylglycerol-3-phosphate O-acyltransferase 4)
- ALMS1 (ALMS1 centrosome and basal body associated protein)
- ALOX5AP (arachidonate 5-lipoxygenase activating protein)
- ALPK3 (alpha kinase 3)
- ATP2B4 (ATPase plasma membrane Ca2+ transporting 4)
- ATXN7L1 (ataxin 7 like 1)
- BBOX1 (gamma-butyrobetaine hydroxylase 1)
- BCAS1 (brain enriched myelin associated protein 1)
- C9 (complement C9)
- CACNA2D3 (calcium voltage-gated channel auxiliary subunit alpha2delta 3)
- CACNA2D4 (calcium voltage-gated channel auxiliary subunit alpha2delta 4)
- CADPS (calcium dependent secretion activator)
- CAPN13 (calpain 13)
- CARMIL1 (capping protein regulator and myosin 1 linker 1)
- CCDC172 (coiled-coil domain containing 172)
- CD109 (CD109 molecule)
- CDK5RAP1 (CDK5RAP1 mitochondrial tRNA methylthiotransferase)
- CFAP54 (cilia and flagella associated protein 54)
- CHCHD6 (coiled-coil-helix-coiled-coil-helix domain containing 6)
- CHSY1 (chondroitin sulfate synthase 1)
- CHSY3 (chondroitin sulfate synthase 3)
- CLIC5 (CLIC family member 5)
- CNTNAP5 (contactin associated protein family member 5)
- COLQ (collagen like tail subunit of asymmetric acetylcholinesterase)
- CORO2A (coronin 2A)
- CPN1 (carboxypeptidase N subunit 1)
- CPNE4 (copine 4)
- CSMD1 (CUB and Sushi multiple domains 1)
- CTIF (cap binding complex dependent translation initiation factor)
- CTTNBP2 (cortactin binding protein 2)
- DDX27 (DEAD-box helicase 27)
- DLC1 (DLC1 Rho GTPase activating protein)
- DLGAP1 (DLG associated protein 1)
- DLGAP3 (DLG associated protein 3)
- DTNB (dystrobrevin beta)
- EDAR (ectodysplasin A receptor)
- EIF6 (eukaryotic translation initiation factor 6)
- ELMOD2 (ELMO domain containing 2)
- ENPP4 (ectonucleotide pyrophosphatase/phosphodiesterase 4)
- EPB41L3 (erythrocyte membrane protein band 4.1 like 3)
- ESD (esterase D)
- ETV1 (ETS variant transcription factor 1)
- F13A1 (coagulation factor XIII A chain)
- FABP3 (fatty acid binding protein 3)
- FAM13A (family with sequence similarity 13 member A)
- FARP1 (FERM, ARH/RhoGEF and pleckstrin domain protein 1)
- FBXL13 (F-box and leucine rich repeat protein 13)
- FMN1 (formin 1)
- GARIN3 (golgi associated RAB2 interactor family member 3)
- GCM1 (GCM transcription factor 1)
- GLI3 (GLI family zinc finger 3)
- GRIK2 (glutamate ionotropic receptor kainate type subunit 2)
- GRM1 (glutamate metabotropic receptor 1)
- GRM7 (glutamate metabotropic receptor 7)
- HFE (homeostatic iron regulator)
- IGF1R (insulin like growth factor 1 receptor)
- KCNMA1 (potassium calcium-activated channel subfamily M alpha 1)
- KCNQ5 (potassium voltage-gated channel subfamily Q member 5)
- KCTD17 (potassium channel tetramerization domain containing 17)
- KDM4B (lysine demethylase 4B)
- KIAA0319 (KIAA0319)
- KIF5C (kinesin family member 5C)
- KLHL14 (kelch like family member 14)
- KLK14 (kallikrein related peptidase 14)
- KRTAP10-4 (keratin associated protein 10-4)
- LIPC (lipase C, hepatic type)
- LPAR5 (lysophosphatidic acid receptor 5)
- LPL (lipoprotein lipase)
- LRRC8A (leucine rich repeat containing 8 VRAC subunit A)
- LRRTM4 (leucine rich repeat transmembrane neuronal 4)
- LRTM2 (leucine rich repeat transmembrane protein 2)
- LTBP1 (latent transforming growth factor beta binding protein 1)
- LYSMD2 (LysM domain containing 2)
- MAD1L1 (mitotic arrest deficient 1 like 1)
- MEGF11 (multiple EGF like domains 11)
- METTL13 (methyltransferase 13, eEF1A N-terminus and K55)
- MLLT3 (MLLT3 super elongation complex subunit)
- MMRN1 (multimerin 1)
- MOB3B (MOB kinase activator 3B)
- MRFAP1L1 (Morf4 family associated protein 1 like 1)
- MRPL3 (mitochondrial ribosomal protein L3)
- MTCL2 (microtubule crosslinking factor 2)
- MYO10 (myosin X)
- NALCN (sodium leak channel, non-selective)
- NBAS (NBAS subunit of NRZ tethering complex)
- NBEA (neurobeachin)
- NCOR2 (nuclear receptor corepressor 2)
- NCS1 (neuronal calcium sensor 1)
- NELL1 (neural EGFL like 1)
- NFASC (neurofascin)
- NUMB (NUMB endocytic adaptor protein)
- OLFM1 (olfactomedin 1)
- PAK6 (p21 (RAC1) activated kinase 6)
- PALLD (palladin, cytoskeletal associated protein)
- PARVA (parvin alpha)
- PATJ (PATJ crumbs cell polarity complex component)
- PLXNA1 (plexin A1)
- PLXNC1 (plexin C1)
- PRKN (parkin RBR E3 ubiquitin protein ligase)
- PRLR (prolactin receptor)
- PRPF18 (pre-mRNA processing factor 18)
- PTPRD (protein tyrosine phosphatase receptor type D)
- PTPRM (protein tyrosine phosphatase receptor type M)
- PTTG1 (PTTG1 regulator of sister chromatid separation, securin)
- PZP (PZP alpha-2-macroglobulin like)
- RAPGEF5 (Rap guanine nucleotide exchange factor 5)
- RNF157 (ring finger protein 157)
- SELENOS (selenoprotein S)
- SGCZ (sarcoglycan zeta)
- SH3GL2 (SH3 domain containing GRB2 like 2, endophilin A1)
- SHC4 (SHC adaptor protein 4)
- SHISA6 (shisa family member 6)
- SIM2 (SIM bHLH transcription factor 2)
- SIRPB2 (signal regulatory protein beta 2)
- SLC17A1 (solute carrier family 17 member 1)
- SLC44A3 (solute carrier family 44 member 3)
- SLC4A7 (solute carrier family 4 member 7)
- SLC8A1 (solute carrier family 8 member A1)
- SLC8A3 (solute carrier family 8 member A3)
- SMCHD1 (structural maintenance of chromosomes flexible hinge domain containing 1)
- SOX13 (SRY-box transcription factor 13)
- SPMIP3 (sperm microtubule inner protein 3)
- STOM (stomatin)
- SUGP1 (SURP and G-patch domain containing 1)
- SUSD1 (sushi domain containing 1)
- TAFA2 (TAFA chemokine like family member 2)
- TBC1D27P (TBC1 domain family member 27, pseudogene)
- TCF12 (transcription factor 12)
- TF (transferrin)
- TFR2 (transferrin receptor 2)
- TGFBI (transforming growth factor beta induced)
- TGM5 (transglutaminase 5)
- THSD7A (thrombospondin type 1 domain containing 7A)
- TMOD2 (tropomodulin 2)
- TMPRSS6 (transmembrane serine protease 6)
- TREM1 (triggering receptor expressed on myeloid cells 1)
- TSHZ2 (teashirt zinc finger homeobox 2)
- TSHZ3 (teashirt zinc finger homeobox 3)
- TSPEAR (thrombospondin type laminin G domain and EAR repeats)
- TTC17 (tetratricopeptide repeat domain 17)
- TTC7B (tetratricopeptide repeat domain 7B)
- UHRF1 (ubiquitin like with PHD and ring finger domains 1)
- WRN (WRN RecQ like helicase)
- ZIC5 (Zic family zinc finger 5)
- ZNF12 (zinc finger protein 12)
- ZNF592 (zinc finger protein 592)
